Organism: Homo sapiens
Source: ChEA3 tissue library, lymphatic
Content: genes co-expressed with the factor in samples of this tissue

Co-expressed genes (300):
WWC2, SEMA6B, TM4SF1, LATS2, KIF1B, SH3PXD2B, RNF217, PRKAR2B, RBMS2, PLK2, BCL6B, SCHIP1, SASH1, FGD5, AFAP1, JAG1, SAMD4A, RASIP1, RND3, FKBP9, SNX33, ARHGAP23, YES1, LIMS4, S100A16,
DLC1, FERMT2, KCTD15, CAMSAP2, PARVA, UACA, TUBB6, DLL4, MRC1, ARHGEF17, ARHGAP21, HOXD1, PLS3, TBC1D8, HYAL2, SH3D19, CCDC71L, C11orf91, TCF15, CDC42EP2, ZNF697, CPNE2, CAVIN1, HIP1, PTTG1IP,
BST1, C2CD4B, CNN3, PTPN14, BMPR2, CDC42BPA, CTDSPL, FZD4, BCAR1, MMRN2, DCLK1, RAB11FIP5, CAV2, INHBB, HOXD3, MYCT1, CRACD, ITPKC, SGMS2, VAMP3, RIN2, EPHA2, SPSB1, GPRC5B, TJP2,
AKAP12, CRIM1, SPNS2, NCKAP1, MAGI1, RAI14, WWTR1, DCUN1D3, GNG12, RTL8B, SHB, TIPE3, CLEC14A, JCAD, PDLIM5, GNA11, SEPTIN10, KANK3, CALHM5, ROCK2, FCHO2, TINAGL1, TEX2, TEAD2, ADGRL4,
CTTN, TGFB2, CDC42EP4, CTNND1, ARHGEF15, EXT1, GIPC2, PSORS1C1, TM4SF18, FSTL1, FAM171A1, BMP6, VPS37C, MID1, LRRC8A, KCND3, PRXL2A, MXRA7, PECAM1, ACVRL1, ACTN1, HSPG2, TJP1, ITGB1P1, THSD4,
PHLDB2, ME3, RPS6KA2, TIMP3, BMP2, AADACP1, WASF3, SHE, NHSL2, PLXNA2, NECTIN3, CCN1, WFS1, SYNPO, GNG11, DOCK6, SEMA3G, ARHGEF28, KIF1C, EMP1, B3GNT5, FEZ2, ATP9A, TNFRSF10C, ADGRF5,
STX12, BOK, CAVIN2, TSPAN12, ARHGAP29, SH3BGRL2, TUSC1, CDH5, ERG, BACE2, MYO1C, TLR4, NACAD, RHOBTB1, C3orf36, APP, DEPP1, IPO11, PARD3B, FMNL2, FRMD3, PPIC, CNKSR3, NTN4, FBLIM1,
ANKS1A, ZFYVE9, CFAP161, MYOF, LAMA4, C1orf115, CTNNA1, PROCR, TBC1D16, KCTD12, B4GALT5, ERICH4, CCNY, MARCKS, ICMT, CYFIP1, ADM, QKI, SOX18, TRIM16, MYO10, KIF13A, LOX, AMOTL2, THBS1,
DUSP3, GPR161, TBC1D12, LRCH2, TEK, DAB2, CAV1, MYRIP, RP11-382A20.3, MYO1D, SPARC, PTPRB, TAL1, ARRB1, EGLN1, CIMAP1D, ITSN1, TXNDC5, SEMA3F, ARAP3, TSPAN9, DNAAF9, ZNF521, EPAS1, PDLIM4,
NID1, CCDC149, PPM1F, AC009336.19, TPD52L2, YPEL2, ACSS2, CRISPLD2, TEAD4, DOCK4, FGF18, ZNF618, TGFBR2, LDLR, PXDC1, PDGFB, VCL, IL6ST, LMNA, EOGT, CTBP2, MEDAG, ZBTB47, SPHK1, SMTN,
COL4A2, PRSS23, PCDHGA2, STOM, NRARP, ANXA2, PPP2CB, NXN, P3H2, EPHB4, LAMC1, CD59, DCHS1, NFIB, TNFRSF10D, FBXL7, SMIM13, RP11-115L11.1, RP5-903E17.2, PDE2A, CASKIN2, CD9, PALM, DDAH1, EFNB1,
SPIRE1, NHSL1, TNFAIP1, GRK5, STARD13, RAPGEF2, RCN3, GABRE, TPM4, ACKR1, RASSF8, AQP7P1, FLNC, MERTK, CGNL1, PRTFDC1, PCDHGB7, RASAL2, MTUS1, ITGA6, EFHD1, CRK, ATL3, MPZL1, TMEM255B

Transcription factor: SOX17 (SRY-box transcription factor 17)
